negative regulation of phospholipid transport
Rattus norvegicus, Gene Ontology annotations

Any process that stops, prevents or reduces the frequency, rate or extent of phospholipid transport.

Identifier: GO:2001139
Parent terms: is a negative regulation of lipid transport; is a regulation of phospholipid transport
Regulates: negatively regulates phospholipid transport
Child terms with annotated genes: negative regulation of phospholipid efflux (1)
Aspect: biological process
Evidence codes: ISO sequence orthology

Genes annotated directly: involved in, ISO (5):
Rpl36, Rpl36l6, Rpl36l5, Rpl36l3, Rpl36l7

Further genes annotated to more specific terms (1):
Apoe
